amelogenesis imperfecta type 3B
Mus musculus, Alliance of Genome Resources disease annotations

An amelogenesis imperfecta type 3 that is characterized by enamel that is reduced in mineral density and is thin, chipped, and absent in places and that has material basis in heterozygous mutation in the amelotin gene.

Identifier: DOID:0080243
Synonyms: AI3B; AMTN-RELATED CONDITION
Parent terms: is a autosomal dominant disease; is a amelogenesis imperfecta type 3
Evidence codes: IEA electronic annotation

Associated genes (1):
- Amtn (amelotin): implicated via orthology, IEA based on AMTN (Hsa)
